Organism: Homo sapiens
Source: Probes & Drugs

Targets (5):
- CYP3A4 (cytochrome P450 family 3 subfamily A member 4): biochemical pActivity 5.75
- CYP2C19 (cytochrome P450 family 2 subfamily C member 19): biochemical pActivity 4.6
- HTT (huntingtin): biochemical pActivity 7.0
- CYP1A2 (cytochrome P450 family 1 subfamily A member 2): biochemical pActivity 4.65
- CYP2C9 (cytochrome P450 family 2 subfamily C member 9): biochemical pActivity 4.85

Compound: PD229117
